centrosome-templated microtubule nucleation
Bos taurus, Gene Ontology annotations

The 'de novo' formation of a microtubule, in which tubulin heterodimers form metastable oligomeric aggregates from the centrosome.

Identifier: GO:0090222
Parent terms: is a microtubule nucleation by microtubule organizing center
Aspect: biological process
Evidence codes: IEA electronic annotation

Genes annotated directly (1):
- SEH1L (SEH1 like nucleoporin): involved in, IEA
